# autosomal recessive limb-girdle muscular dystrophy type 2G

Organism: Homo sapiens
Source: Alliance of Genome Resources disease annotations
Evidence codes: IAGP association of genotype and phenotype; IEA electronic annotation

An autosomal recessive limb-girdle muscular dystrophy that has material basis in mutation in the gene encoding telethonin (TCAP).

Associated genes (1):
- TCAP (titin-cap): implicated via orthology, IEA based on Tcap (Mmu) | implicated, IAGP

Identifier: DOID:0110281
Synonyms: LGMD2G; limb-girdle muscular dystrophy due to telethonin deficiency; muscular dystrophy, limb-girdle, type 2G
Parent terms: is a autosomal recessive limb-girdle muscular dystrophy
